# mmu-miR-201-5p

Organism: Mus musculus
Source: RegNetwork

Targets (248):
AA986860, Abraxas2, Acan, Accs, Adam22, Adarb1, Adcy1, Adgra3, Ado, AI846148, Akap1, Akap14, Aknaos, Alyref, Anapc4, Ankrd40, Anks3, Ap2b1, Ap4e1, Appbp2, Arhgap12, Arhgef12, Arl8b, Atosb, Atp2b1,
Atp2b2, Axin1, Bach2, Bap1, Bbx, C330018D20Rik, Cacna2d3, Cacul1, Calu, Cblb, Ccar1, Ccnd2, Cd200r1, Cd6, Cdc27, Cdc5l, Cdkl3, Cdyl2, Cflar, Chchd7, Chd6, Chm, Cimap1c, Cltc, Cntd1,
Col4a5, Cplx2, Cpne3, Cpxcr1, Creb1, Creld1, Crtam, Csnk1g3, Ctxn1, Cuedc1, Dach1, Dcaf1, Ddx10, Dennd2b, Dlc1, Dmd, Dock10, Dpp10, Dusp8, Dyrk2, Edc4, Egln1, Egr1, Ehbp1, Emx2,
Enpp1, Esco1, Etf1, Faim, Fam110a, Fam98a, Fbln1, Fbxl20, Fbxo33, Fbxw19, Flrt3, Fndc7, Foxp1, Frs2, Gabrb3, Gbe1, Git1, Gjc1, Gm4956, Gm7008, Golph3l, Gria4, Gstk1, H3f3a, Hey2,
Hlf, Hmgn2, Hoxa1, Hoxa4, Hsd17b11, Hsf5, Hspa4l, Igf1r, Ikzf3, Ildr1, Immt, Itpr2, Kdm4d, Kras, Lamtor3, Lats1, Lhfpl1, Lin52, Lipa, Lnpep, Lrp2, Lrp6, Lrrc57, Luzp1, Ly6c2,
Lyzl1, Maf1, Mansc1, Mboat2, Med13, Mefv, Mgarp, Mmp7, Mrpl3, Mycbp2, Naa35, Nalf1, Nav1, Nkiras1, Noazfp, Nobox, Notch3, Nova1, Nr2f2, Osgin1, Otud4, Otx2, Pcp4l1, Pigp, Plch2,
Pmfbp1, Ppef2, Ppm1g, Ppm1h, Ppp2r5e, Ppp3r1, Ppp4r2, Pramel17, Prr15, Psmd2, Ptdss1, Ptma, Ptpn9, Pum3, Rab6a, Rad54l2, Ralgapa2, Ramp3, Rangrf, Rap2a, Rapgef6, Rchy1, Reps2, Rfx3, Rfxank,
Rgp1, Rho, Rnf144a, Rpap2, Rpp30, Rsrp1, Satb2, Sbno1, Scai, Scp2, Sdhb, Sec61a1, Selenoi, Sema3a, Senp1, Serinc2, Sestd1, Shh, Slc10a3, Slc24a2, Slc25a15, Slc25a35, Slc5a3, Slc7a4, Smarca2,
Smg5, Smg9, Smyd3, Sod2, Sowahb, Sox30, Sox9, Spink12, Srek1, Srpk2, St6galnac3, Stam2, Stambp, Stk16, Tab2, Taok1, Tcf4, Tdrd3, Tec, Tent5c, Thbs1, Tjp1, Tmbim6, Tmem132a, Tmem270,
Tmpo, Tnfaip8l2, Trmt11, Trpc3, Tsc22d2, Ttc17, Ttll13, Ube2e2, Ube4a, Ubr5, Uhmk1, Usp46, Vapa, Wdfy3, Wdr45, Whr1, Wnk4, Xlr4b, Yes1, Zbtb33, Zfp606, Zmym2, Zswim6
